PMC5132327-pone.0167392.s003.docx-0-S1 Table The Top 10 Most Up-Regulated TFs During The Course Of KC Differentiation
Homo sapiens, Enrichr library Rummagene signatures

Study: PMC5132327
Set type: gene sets mined from supplementary tables of open-access papers
Resource: https://rummagene.com/

Labelled up (10):
NFE2, FOXC1, MSC, EGR2, ELF3, EGR3, MKX, POU2F3, FOXN4, ID4
